# decreased level of surface class i molecules

Organism: Mus musculus (genes given as human orthologs)
Source: Harmonizome dataset MPO Gene-Phenotype Associations
Set type: phenotype
Association: gene-phenotype associations from phenotyping studies of knockout mice
Measurement: association by various assays depending on phenotype

reduced expression of major histocompatibility complex class I molecules at the cell surface (Mammalian Phenotype Ontology, MP_0001841)

Genes (9):
B2M, ERAP1, PRKDC, PSMB8, STAT1, STAT2, TAP1, TAP2, TAPBP

Link: http://www.informatics.jax.org/searches/Phat.cgi?id=MP:0001841
